Disease: combined oxidative phosphorylation defect type 25
Species: Homo sapiens
Database: GenCC gene-disease validity submissions
Identifier: MONDO:0014636

Genes (1):
- MARS2 (methionyl-tRNA synthetase 2, mitochondrial): limited (autosomal recessive, Ambry Genetics); limited (unknown, Labcorp Genetics (formerly Invitae)) PMID:25754315
